BCKDK
Homo sapiens, Harmonizome dataset KEA Substrates of Kinases

branched chain ketoacid dehydrogenase kinase. The branched-chain alpha-ketoacid dehydrogenase complex (BCKD) is an important regulator of the valine, leucine, and isoleucine catabolic pathways. The protein encoded by this gene is found in the mitochondrion, where it phosphorylates and inactivates BCKD. Several transcript variants encoding different isoforms have been found for this gene. [provided by RefSeq, Dec 2012] (NCBI Entrez Gene Database, 10295)

Link: http://www.ncbi.nlm.nih.gov/gene/10295
Set type: kinase
Association: substrate-kinase associations from low-throughput or high-throughput phosphoproteomics data
Measurement: association by data aggregation

Genes (2):
- BCKDHA (branched chain keto acid dehydrogenase E1 subunit alpha)
- BCKDK (branched chain keto acid dehydrogenase kinase)
